Organism: Aspergillus nidulans FGSC A4
Source: Gene Ontology annotations
Aspect: molecular function
Evidence codes: IBA biological aspect of ancestor; IEA electronic annotation

Genes annotated directly (1):
- ANIA_04463: enables, IBA; IEA

GO term: clathrin light chain binding
Binding to a clathrin light chain.
Identifier: GO:0032051
Parent terms: is a clathrin binding
